Organism: Homo sapiens
Source: miEAA, miRPathDB Reactome mature

microRNAs (3):
hsa-miR-3654, hsa-miR-624-5p, hsa-miR-7848-3p

microRNA set: Glycosphingolipid metabolism
